PMC7545986-thnov10p11507s2.xlsx-down-regulated In gRNA CasRX-ENSG ID
Homo sapiens, Enrichr library Rummagene signatures

Study: PMC7545986
Set type: gene sets mined from supplementary tables of open-access papers
Resource: https://rummagene.com/

Labelled down (73):
- ABTB1 (ankyrin repeat and BTB domain containing 1)
- ACSF2 (acyl-CoA synthetase family member 2)
- ADM2 (adrenomedullin 2)
- ALDOC (aldolase, fructose-bisphosphate C)
- ANG (angiogenin)
- APH1B (aph-1B gamma-secretase subunit)
- ARHGAP8 (Rho GTPase activating protein 8)
- ARHGEF25 (Rho guanine nucleotide exchange factor 25)
- ASS1 (argininosuccinate synthase 1)
- BAIAP3 (BAI1 associated protein 3)
- BCAM (basal cell adhesion molecule (Lutheran blood group))
- BEX1 (brain expressed X-linked 1)
- BEX2 (brain expressed X-linked 2)
- CALHM2 (calcium homeostasis modulator family member 2)
- CD69 (CD69 molecule)
- CDC42EP5 (CDC42 effector protein 5)
- CDKN1C (cyclin dependent kinase inhibitor 1C)
- CEACAM1 (CEA cell adhesion molecule 1)
- CEACAM5 (CEA cell adhesion molecule 5)
- CEACAM6 (CEA cell adhesion molecule 6)
- CEACAM7 (CEA cell adhesion molecule 7)
- CITED1 (Cbp/p300 interacting transactivator with ED-rich tail 1)
- CLSTN3 (calsyntenin 3)
- COL1A1 (collagen type I alpha 1 chain)
- CX3CL1 (C-X3-C motif chemokine ligand 1)
- DNAJC12 (DnaJ heat shock protein family (Hsp40) member C12)
- EVI5L (ecotropic viral integration site 5 like)
- FOXO4 (forkhead box O4)
- HDAC5 (histone deacetylase 5)
- IFITM1 (interferon induced transmembrane protein 1)
- IFITM3 (interferon induced transmembrane protein 3)
- IGF2 (insulin like growth factor 2)
- JAK3 (Janus kinase 3)
- KRAS (KRas proto-oncogene, GTPase)
- LRRC24 (leucine rich repeat containing 24)
- MUC3A (mucin 3A, cell surface associated)
- MUC3B (mucin 3B, cell surface associated)
- NNMT (nicotinamide N-methyltransferase)
- NXPH4 (neurexophilin 4)
- PADI3 (peptidyl arginine deiminase 3)
- PALM (paralemmin)
- PBXIP1 (PBX homeobox interacting protein 1)
- PCDHGB7 (protocadherin gamma subfamily B, 7)
- PCSK1N (proprotein convertase subtilisin/kexin type 1 inhibitor)
- PHGDH (phosphoglycerate dehydrogenase)
- PPP1R1B (protein phosphatase 1 regulatory inhibitor subunit 1B)
- PRR36 (proline rich 36)
- PSG1 (pregnancy specific beta-1-glycoprotein 1)
- PSG3 (pregnancy specific beta-1-glycoprotein 3)
- PSG4 (pregnancy specific beta-1-glycoprotein 4)
- PSG6 (pregnancy specific beta-1-glycoprotein 6)
- PSG7 (pregnancy specific beta-1-glycoprotein 7)
- PSG8 (pregnancy specific beta-1-glycoprotein 8)
- PSG9 (pregnancy specific beta-1-glycoprotein 9)
- PTPRCAP (protein tyrosine phosphatase receptor type C associated protein)
- SCARA5 (scavenger receptor class A member 5)
- SEMA6C (semaphorin 6C)
- SERPINA3 (serpin family A member 3)
- SHF (Src homology 2 domain containing F)
- SMIM1 (small integral membrane protein 1 (Vel blood group))
- ST6GALNAC2 (ST6 N-acetylgalactosaminide alpha-2,6-sialyltransferase 2)
- THEMIS2 (thymocyte selection associated family member 2)
- TJP3 (tight junction protein 3)
- TLE2 (TLE family member 2, transcriptional corepressor)
- TMEM8B (transmembrane protein 8B)
- TMEM92 (transmembrane protein 92)
- TNFSF10 (TNF superfamily member 10)
- TNFSF12 (TNF superfamily member 12)
- TNFSF12-TNFSF13 (TNFSF12-TNFSF13 readthrough)
- TNNI3 (troponin I3, cardiac type)
- TNS4 (tensin 4)
- TUBB4A (tubulin beta 4A class IVa)
- TXNIP (thioredoxin interacting protein)
